inorganic ion transmembrane transport
Homo sapiens, Harmonizome dataset GO Biological Process Annotations 2015

A process in which an inorganic ion is transported from one side of a membrane to the other by means of some agent such as a transporter or pore. (Gene Ontology, GO_0098660)

Link: http://amigo.geneontology.org/amigo/term/GO:0098660
Set type: biological process

Genes (539):
CATSPER1 IL1RAPL1 SCN5A CLIC1 GABRG1 ATP5MC1 SCN9A KCNJ6 COX6A2 COX7A2 TRPM5 TPCN2 ACACA ATP2B1 SCARA5 CPT2 ATP5PO KCNJ5 TRPM2 SLC9D1 TRAPPC10 GRM7 SLC9A7 ATP5PB KCNK2
KCNK13 KCNA5 SLC30A6 CACNG2 ATP5PD CACNG5 RHAG KCNK16 SCN10A SLC25A3 MT-ATP8 GABRR1 SLC9A3 KCNT1 ATP5F1A BSND KCNU1 SLC24A3 GRIN2A COX7B ANO1 ADAMTS8 RHBG KCNC2 CLIC4
ATP4A ANO6 KCNK17 KCNE5 FKBP1A ATP5F1B ATP1B1 CATSPER4 KCNJ10 MCOLN3 ASIC5 SLC17A1 SCN8A BEST2 PRKAG2 CNGB1 FXYD1 TRPC1 ATP1B2 SLC6A3 SLC22A5 ATP5ME JPH2 FXYD2 KCNV2
SLC26A11 ABCB11 KCNK4 SLC23A1 GABRB3 SLC30A4 TMEM38B SLC4A5 ATP2B2 COX5A CUL5 CACNA1S SLC20A1 ATP2A3 MS4A12 GABRB1 KCNF1 SLC1A4 KCNG2 KCNIP3 SCNN1D CACNA1C KCNS1 GLRA3 KCNJ13
SLC13A4 KCNJ3 PKD2L1 RHD TRPA1 CHRNA9 KCNJ9 PKD1L3 TRPV2 ATP5PF SLC9A1 ATP6V0B ATP1A3 KCNH7 KCNH6 TRPM6 SMDT1 HCN3 ATP6V0D2 ATP6V0A1 GABRA4 KCNH2 KCNN3 ATP5MC3 SURF1
KCNJ12 BEST1 SLC9B2 KCNMA1 KCNK10 TRPV5 KCNK12 SCN3B CLCA1 KCNJ1 TRPV4 TMC2 COX7B2 CLIC6 NMUR2 ASIC3 KCNQ5 MICU1 ATP5MGL ATP6V0C SLC26A6 KCNE3 SLC17A4 KCNK6 MT-ATP6
SLC8B1 PDE2A SCN7A SLC4A1 APOL1 SLC8A1 ATP6V0E1 KCND3 CACNA1G MT-CO3 UQCRFS1 HTR3A KCNG1 KCNA4 SLC34A3 CACFD1 KCNB1 COX7C SLC26A3 ORAI1 SLC47A1 SLC39A12 KCND2 SLC13A1 SLC25A25
VPS9D1 GABRG2 CHRNA10 SCN11A ATP6V0D1 TCIRG1 SLC24A2 CFTR HCN2 GLRA1 PKD1L1 KCNT2 KCNH1 SLC24A4 SLC36A2 KCNJ4 SLC39A3 KCNA10 ABCC9 SLC9A5 ACACB SLC12A3 SCN3A P2RX1 GABRR3
CPT1A SLC26A7 SLC3A2 CACNB4 COX11 ATP4B ATP2B4 SLC4A2 FKBP1B COA6 CLCNKB KCNE4 CACNG7 MT-CYB SLC18A3 CACNA1D KCNE1 TRPC4 KCNK9 GRIN3A KCNMB3 SCNN1B ITGAV SLC17A7 AOC1
COX6A1 CACNA1A ATP6V1B1 CACNA2D2 KCNA7 KCNA1 ANO10 COX4I2 ITPR3 KCNIP2 SLC20A2 ASIC2 COX10 ATOX1 ATP6V1G1 KCNN4 SLC25A37 CACNG8 KCNIP1 KCNAB2 SLC12A6 ATP6V1F KCNH8 GABRA5 UQCRH
GRIN3B RHCE SLC12A7 CNGA2 ATP12A ATP2B3 SCN4B TRPC5 TMEM37 KCND1 CLIC3 CNGA4 SLC4A8 SLC39A1 ATP7A TRPC3 KCNS2 KCNG4 CLCN1 SLC26A1 SLC31A1 SCN4A ATP6V0A2 KCNN1 KCNH4
TRPM8 GLRA4 ATP2A1 TRPV6 RYR3 ATP6V1C2 GABRP CACNG4 GABRD GABRA1 KCNJ14 KCNJ11 ATP1B3 CLCC1 SLC30A8 LOXHD1 ANKH CATSPER3 CACNG3 DMAC2L CACNB2 SLC24A5 KCNV1 ANO7 ASIC4
SCN2A CLCN7 SLC24A1 SLC9A6 SLC11A1 KCNJ8 SLC12A9 KCNK15 UQCRC1 SLC26A5 ATP5F1C SLC36A3 STIM2 KCNH3 COX7A1 SLC39A13 ANO4 SLC26A10P SLC8A3 ATP6V0A4 ATP6V1G3 ATP6AP1L SLC26A9 SLC11A2 REST
COX7A2L TTYH1 KCNJ16 SLC5A5 SCNN1G CACNB1 KCNQ2 CLCA2 SLC9A9 AQP1 SCN1A GABRB2 SLC17A3 TTYH2 STOML2 SLC4A7 CACNA2D4 GRIN1 SLC12A4 ABCC8 ANO8 GABRE KCNC1 PKDREJ COX15
CACNA2D3 HCN4 SLC17A2 GABRG3 CACNG1 CACNG6 SLC39A2 GABRA2 ATP6V1E1 PCYOX1 SLC26A2 ASIC1 KCNH5 UQCR11 KCNMB1 KCNA2 NALCN SLC30A3 TMEM38A KCNQ1 SLC39A14 KCNA3 CACNA1E SLC9C1 ANO9
SLC9C2 SLC9B1 SCN1B SCN2B UQCR10 CLCA4 SLC4A10 KCNK1 SHROOM2 TRPM3 JPH3 SLC9A8 SLC4A3 SLC36A1 SLC22A1 SLC9A2 TRPM4 RASA3 NCS1 TMC1 SLC22A4 SLC31A2 GAS6 GLRB ITPR1
TTYH3 MT-CO1 KCNQ3 COXFA4 KCNC4 SLC9A4 MCOLN2 CLCN3 KCNAB1 RYR1 KCNS3 NNT PANX1 GABRA6 CLIC5 TRPM1 COX5B CACNB3 SLC12A5 KCNK3 CACNA1F KCNJ15 OPRM1 CLCN2 SLC25A20
KCNMB4 ATP6V1B2 KCNAB3 CPT1B CATSPER2 TRPC6 CCS CNGA3 ATP6V1E2 GPM6A COX6B1 ATP6V0E2 BEST4 ATP1A1 ATP5MG SLC4A9 PKD2L2 KCNMB2 ATP7B ATP6AP1 CACNA1B KCNB2 RYR2 CLCN5 ATP5MC2
CNGB3 MT-CO2 KCNK5 ATP1A2 CYB5A RHCG PKD2 CLCN4 KCNN2 GRIN2B COX6C TMEM266 SLC40A1 PKD1 MCOLN1 CALHM1 SLC30A1 ATP6V1A CCT8L2 KCNIP4 CACNA1H ZP3 PRKAB2 PSEN1 MCU
HPN UQCRQ ATP6V1H KCNJ2 SLC22A3 CACNA1I SLC4A4 SLC39A4 SLC30A5 ANO2 TRPM7 ATP2A2 KCNG3 KCNQ4 SLC26A8 SLC4A11 SLC39A6 ATP6V1G2 SLC12A1 ATP2C1 ATP5F1D ANO5 CACNA2D1 ITPR2 ATP5MF
HCN1 SLC26A4 KCNK7 GABRA3 COX8C KCNC3 COX8A SLC12A2 ATP1A4 PRKAA2 CNGA1 SLC39A8 TRPV1 SCNN1A COX4I1 FXYD4 TRPV3 KCNE2 ATP2C2 FXYD3 SLC22A16 CLIC2 ATP6V1C1 TPCN1 GABRR2
SLC8A2 MTMR6 GABRQ KCNK18 BEST3 ATP5F1E TRPC4AP SLC34A2 CLCNKA P2RY12 COX6B2 GLRA2 KCNA6 TRPC7
